negative regulation of vascular associated smooth muscle cell apoptotic process
Homo sapiens, Gene Ontology annotations

Any process that stops, prevents or reduces the frequency, rate or extent of vascular associated smooth muscle cell apoptotic process.

Identifier: GO:1905460
Synonyms: down regulation of vascular associated smooth muscle cell apoptotic process; down regulation of vascular smooth muscle cell apoptotic process; down regulation of VSMC apoptotic process; down-regulation of vascular associated smooth muscle cell apoptotic process; down-regulation of vascular smooth muscle cell apoptotic process; down-regulation of VSMC apoptotic process
Parent terms: is a negative regulation of smooth muscle cell apoptotic process; is a regulation of vascular associated smooth muscle cell apoptotic process
Regulates: negatively regulates vascular associated smooth muscle cell apoptotic process
Aspect: biological process
Evidence codes: IDA direct assay; IEA electronic annotation; IMP mutant phenotype; ISS sequence or structural similarity

Genes annotated directly (7):
- DNMT1 (DNA methyltransferase 1): involved in, IMP (part of cellular response to hypoxia; occurs in smooth muscle cell of the pulmonary artery) PMID:27021683
- MIR210 (microRNA 210): involved in, IMP (part of cellular response to hypoxia; occurs in smooth muscle cell of the pulmonary artery) PMID:22886504
- SLC7A5 (solute carrier family 7 member 5): involved in, IEA
- MIR138-1 (microRNA 138-1): involved in, ISS (occurs in pulmonary artery; part of cellular response to hypoxia)
- IGF1 (insulin like growth factor 1): involved in, IMP (occurs in aortic smooth muscle cell) PMID:26166810
- MIR21 (microRNA 21): involved in, IDA (occurs in smooth muscle cell of the pulmonary artery) PMID:28522568
- MIR17 (microRNA 17): involved in, IMP (occurs in smooth muscle cell of the pulmonary artery) PMID:27640178
